Organism: Schizosaccharomyces pombe
Source: PomBase single-locus phenotype annotations

Genes whose perturbation gives this phenotype (1):
- aru1: aru1delta (deletion, Enzyme assay data) PMID:20435771

Phenotype: decreased arginase activity
A molecular function phenotype in which the observed rate of arginase activity is decreased.
Identifier: FYPO:0005731
Synonyms: reduced arginase activity
Parent terms: is a decreased catalytic activity; is a abnormal arginase activity
